Organism: Homo sapiens
Source: MSigDB 2026.2.Hs, KEGG MEDICUS pathways

Members (19):
AP1AR, AP1B1, AP1G1, AP1G2, AP1M1, AP1M2, AP1S1, AP1S2, AP1S3, ARF1, CLTA, CLTB, CLTC, GGA1, GGA2, GGA3, IGF2R, M6PR, SORT1

Gene list: KEGG_MEDICUS_REFERENCE_LYSOSOMAL_ENZYME_LE_TRANSPORT_FROM_THE_TGN_TO_ENDOSOME
Pathway Definition from KEGG: LE(TGN)+(MPR,SORT1) == (AP-1+GGAs)+ARF1 == Clathrin -> LE(endosome)+(MPR,SORT1). Lysosomal enzyme (LE) transport from the TGN to endosome. Pathway ID: N02015. Pathway type: Reference. Pathway class: nt06550 Lysosome biogenesis.
Exact source: N02015
